Ehlers-Danlos syndrome periodontal type 1
Mus musculus, Alliance of Genome Resources disease annotations

An Ehlers-Danlos syndrome that is characterized by an Ehlers-Danlos syndrome phenotype combined with severe periodontal inflammation and that has material basis in heterozygous mutation in the C1R gene on chromosome 12p13.

Identifier: DOID:0080986
Synonyms: C1R-RELATED CONDITION; EDS8; EDSPD1; EDS VIII; Ehlers-Danlos Syndrome, Periodontitis Type; Ehlers-Danlos Syndrome, Periodontosis Type
Parent terms: is a autosomal dominant disease; is a Ehlers-Danlos syndrome; is a periodontitis
Evidence codes: IEA electronic annotation

Associated genes (2):
- C1ra (complement component 1, r subcomponent A): implicated via orthology, IEA based on C1R (Hsa)
- C1rb (complement component 1, r subcomponent B): implicated via orthology, IEA based on C1R (Hsa)
